dolichyl-diphosphooligosaccharide-protein glycotransferase activity
Macaca mulatta, Gene Ontology annotations

Catalysis of the reaction: dolichyl diphosphooligosaccharide + protein L-asparagine = dolichyl diphosphate + a glycoprotein with the oligosaccharide chain attached by glycosylamine linkage to protein L-asparagine.

Identifier: GO:0004579
Synonyms: asparagine N-glycosyltransferase activity; dolichyl-diphosphooligosaccharide-protein glycosyltransferase activity; dolichyl-diphosphooligosaccharide:protein-L-asparagine oligopolysaccharidotransferase activity; dolichyldiphosphooligosaccharide-protein glycosyltransferase activity; dolichyldiphosphooligosaccharide-protein oligosaccharyltransferase activity; dolichyldiphosphoryloligosaccharide-protein oligosaccharyltransferase activity
Parent terms: is a oligosaccharyl transferase activity
Aspect: molecular function
Evidence codes: IBA biological aspect of ancestor; IEA electronic annotation; ISS sequence or structural similarity

Genes annotated directly (2):
- STT3A (STT3 oligosaccharyltransferase complex catalytic subunit A): enables, IEA; IBA; ISS
- STT3B (STT3 oligosaccharyltransferase complex catalytic subunit B): enables, IEA; ISS; IBA
